vidarabine
Homo sapiens, DrugCentral

Targets (7):
- DPP4 (dipeptidyl peptidase 4): pIC50 7.21; enzyme
- DGUOK (deoxyguanosine kinase): kinase
- RRM2 (ribonucleotide reductase regulatory subunit M2): enzyme
- DCK (deoxycytidine kinase): kinase
- POLA1 (DNA polymerase alpha 1, catalytic subunit): enzyme
- RRM1 (ribonucleotide reductase catalytic subunit M1): enzyme
- PRPS1 (phosphoribosyl pyrophosphate synthetase 1): kinase
